Organism: Saccharomyces cerevisiae
Source: YeastCyc, ConsensusPathDB

Genes (8):
POX1, FAT1, FAA4, FAA3, POT1, FAA2, FAA1, FOX2

Pathway: fatty acid β-oxidation (peroxisome)
